wobble position cytosine ribose methylation
Pseudomonas aeruginosa PAO1, Gene Ontology annotations

The process in which the ribose of cytidine at position 34 in the anticodon of a tRNA is post-transcriptionally methylated at the 2'-O position.

Identifier: GO:0002131
Parent terms: is a wobble position ribose methylation
Aspect: biological process
Evidence codes: IBA biological aspect of ancestor

Genes annotated directly (1):
- PA5127 (rRNA methylase): involved in, IBA
